# ABC-type taurine transporter transporter activity

Organism: Macaca mulatta
Source: Gene Ontology annotations
Aspect: molecular function
Evidence codes: IEA electronic annotation

Enables the transfer of taurine from one side of a membrane to the other according to the reaction: ATP + H2O + taurine(out) = ADP + phosphate + taurine(in).

Genes annotated directly (1):
- SLC36A1 (solute carrier family 36 member 1): enables, IEA

Identifier: GO:0015411
Synonyms: taurine ABC transporter
Parent terms: is a taurine transmembrane transporter activity; is a ABC-type alkanesulfonate transporter transporter activity
